MP_ABNORMAL_CEREBELLUM_DEVELOPMENT
Mus musculus, MSigDB 2026.2.Mm, Mammalian Phenotype Ontology

aberrant or incomplete differentiation of the part of the metencephalon that lies dorsal to the pons and medulla behind the brain stem and controls balance for walking and standing, modulates the force and range of movement and is involved in the learning of motor skills

Exact source: MP:0000854

Members (97):
Abl1 Acp2 Ahi1 Ass1 Astn1 Atoh1 B4galt2 Bdnf Cacna1a Cadps2 Casp3 Ccnd2 Cdk5 Cend1 Cep290 Cers1 Chd7 Chmp1a Ctnna2 Cxcl12 Cxcr4 Dab1 Dner Dscam Egfr
En1 En2 Erbb3 Fbxo41 Fign Fkrp Foxc1 Foxp2 Frs2 Galt Gas1 Gbx2 Gli2 Gli3 Gnpat Gpr37l1 Grid2 Htt Inpp4a Kcnj6 Khdrbs1 Lgi1 Lmnb2 Lmx1a Lrp8
Map1b Marveld1 Met Micu1 Mid1 Msx2 Myh10 Neurod4 Neurog2 Nfia Nfib Npas3 Nr1d1 Ntrk2 Otx1 Pax5 Pax6 Pex2 Plcb4 Plxnb2 Pole4 Pomgnt1 Pomk Pou1f1 Ptf1a
Pura Reln Rogdi Rora Rpl27a Scn8a Serpine2 Shh Skor2 Srrm3 Sun1 Tbata Thra Tmem176b Trp53 Unc5c Vldlr Wnt1 Zbtb18 Zfp423 Zic1 Zic4
